Transcription factor: BATF (basic leucine zipper ATF-like transcription factor)
Species: Homo sapiens
Database: ChEA3 tissue library, cervix
Content: genes co-expressed with the factor in samples of this tissue

Co-expressed genes (300):
MMP12, SRGN, ZNF396, SLC16A10, PPP1R17, PDCL3, APOBEC3A, COXFA4L3, FBXO6, STAT4, CABP7, IFNGR1, CYRIA, MEFV, NAMPTP1, RENBP, RP11-231P20.2, MINAR2, SDS, PLAUR, NDST3, OR13I1P, ZRSR2, RPL24P8, SAMSN1,
RNASET2, CTB-167G5.6, RPL3P8, EREG, LILRB2, RNF13, CD53, ATP6V1C2, SLAMF1, TRAT1, BIN2, LITAF, RP4-765C7.2, RASGRP4, WBP4, CREM, AC105342.1, GK, SDCBP, CYTIP, CCDC28A, GPR132, RGS2, CCL18, CLEC2B,
ARSK, TASL, RP1-181J22.1, NPL, EVI2B, SYTL3, AMZ2P1, SERPINB9, CGRRF1, C3AR1, CD86, CASP1, RAMAC, RPL3P12, RPL6P2, NR1I3, MS4A4A, STMP1, GLRX, ALOX5AP, RUBCNL, AGBL4, IL2RA, RGS10, CKLF,
AL592183.1, LILRA5, EVI2A, TMEM176A, PTPRC, RPL7P50, INGX, ADAMDEC1, TMEM71, B2M, PLSCR1, DNAJC28, DYNLT1, SERPINA1, ST8SIA4, CD48, RP11-631M6.2, CNGA1, RPL10P5, AC110926.4, P2RY10, CMTM7, ASAH1, CH17-60O17.11, IGHVII-44-2D,
IL10, CARD16, THEMIS2, TREM1, VPS29, FERMT3, DHRS9, LRRC34, RP11-331G2.6, G0S2, TMEM35B, LYL1, PILRA, MNDA, LILRA1, IL7R, FCGR2B, MS4A6A, GTF2H5, NMI, FPR2, RPL3P4, RP11-209M4.1, SELENOK, MRPL33,
RP11-691N7.6, SLC22A11, SFT2D1, LCTL, VWC2, LCP1, FPR1, BIRC3, CWC25, RGS18, ITM2A, RGS1, MS4A7, PIK3R5, RP11-365F18.3, RP11-120B7.1, IRAG2, KLHL28, FCAR, SH2D1A, UBE2W, LYZ, GCA, RPL3P13, ADGRE3,
CLEC4E, LIMS1, AIM2, CALCRL, MPHOSPH6, H3-3B, MAEA, SLC9A4, CXCL16, COQ10B, LAMTOR3, GPR84, RP11-466F5.3, FMO9P, RP2, SAT1, TYROBP, CXorf65, MAP3K7CL, HLA-DRA, SNAP23, LILRA3, LGALS4, TLE4, LMBRD1,
CCNH, CKLF-CMTM1, ARHGAP25, CCL20, HSCB, CASP4, RABGEF1, MYL12A, CLEC4A, P2RX1, RPS18P13, TAX1BP1, CTSS, CXCL5, CTC-539A10.7, CYSTM1, AQP9, KCNMB3, DNAJC15, RP11-313E4.1, HCK, NPC2, CSF1R, RP11-730A19.5, HLA-DMB,
CTC-458A3.1, PIK3AP1, OSM, CNPY1, RP11-157G21.2, SLC7A9, FAM193A, CD58, PARVG, SIGLEC15, CLEC7A, CTLA4, COMMD6, GBP5, ACSL1, HCLS1, NAMPT, GMFG, EIF1B, SEC61B, ATG3, TRIP4, TNFSF13B, MIOX, GPR65,
OSER1, IQGAP2, ITGAX, RP4-756H11.5, TMEM163, RP11-382D8.5, CIRSR, CCDC152, DAPP1, IRAK4, EAPP, TET2, CTC-338M12.13, RPL21P11, CPPED1, DNASE1L3, CLEC4D, CYP3A43, ODAPH, ATP6V1G1, FRG1, TNFRSF1B, ATP5PF, LPXN, TP53AIP1,
GPR171, RP5-859M6.1, IFI30, CHST7, SHOC2, CCL3, C2orf80, CASS4, ZNF665, TMEM130, LURAP1, MARCHF1, TXLNGY, FPR3, C9orf72, CD69, TNFAIP6, GPR141, TBK1, IL1RN, HYAL4, DIRAS2, IGSF6, HLA-DMA, ARHGDIB,
GPR183, VNN3P, NFKBID, FTH1P10, NLRP3, LY96, KRT26, LAIR1, AIF1, HLA-F, RPL34P18, TLR1, CD300E, HSD17B11, TPMT, HLA-DPA1, IGDCC3, CD14, FYB1, MMP19, TNFSF8, GRK7, MGAT4A, NRBF2, MAP3K13
